Dip2a
Mus musculus, miEAA, NPInter mature

microRNAs (31):
mmu-miR-106a-5p, mmu-miR-106b-3p, mmu-miR-126a-5p, mmu-miR-130a-3p, mmu-miR-130b-3p, mmu-miR-130c, mmu-miR-135a-1-3p, mmu-miR-137-3p, mmu-miR-148a-3p, mmu-miR-155-5p, mmu-miR-17-3p, mmu-miR-1839-3p, mmu-miR-1958, mmu-miR-20a-3p, mmu-miR-20b-3p, mmu-miR-291b-3p, mmu-miR-301a-3p, mmu-miR-301b-3p, mmu-miR-338-3p, mmu-miR-450b-3p, mmu-miR-452-3p, mmu-miR-465a-3p, mmu-miR-465b-3p, mmu-miR-465c-3p, mmu-miR-466l-3p,
mmu-miR-6341, mmu-miR-6383, mmu-miR-6389, mmu-miR-721, mmu-miR-873a-5p, mmu-miR-93-3p
